Organism: Homo sapiens
Source: miEAA, GO Annotations indirect mature

microRNAs (5):
- hsa-miR-124-3p
- hsa-miR-149-5p
- hsa-miR-18a-5p
- hsa-miR-335-5p
- hsa-miR-363-3p

microRNA set: cellular response to phorbol 13-acetate 12-myristate (GO:1904628)
